Organism: Homo sapiens
Source: Harmonizome dataset CTD Gene-Chemical Interactions
Set type: chemical
Association: gene-chemical associations by manual literature curation
Measurement: association by literature curation

Genes (19):
- CASP3 (caspase 3)
- CASP7 (caspase 7)
- CAT (catalase)
- DRD2 (dopamine receptor D2)
- GSTP1 (glutathione S-transferase pi 1)
- HTR2C (5-hydroxytryptamine receptor 2C)
- IL1A (interleukin 1 alpha)
- IL6 (interleukin 6)
- KCNH2 (potassium voltage-gated channel subfamily H member 2)
- NTRK2 (neurotrophic receptor tyrosine kinase 2)
- PARP1 (poly(ADP-ribose) polymerase 1)
- PRL (prolactin)
- PROC (protein C, inactivator of coagulation factors Va and VIIIa)
- SLC22A2 (solute carrier family 22 member 2)
- SLC6A4 (solute carrier family 6 member 4)
- SREBF1 (sterol regulatory element binding transcription factor 1)
- SREBF2 (sterol regulatory element binding transcription factor 2)
- TAC1 (tachykinin precursor 1)
- TNF (tumor necrosis factor)

Gene set: Clomipramine
A dibenzoazepine that is 10,11-dihydro-5H-dibenzo[b,f]azepine which is substituted by chlorine at position 3 and in which the hydrogen attached to the nitrogen is replaced by a 3-(dimethylamino)propyl group. One of the more sedating tricyclic antidepressants, it is used as the hydrochloride salt for the treatment of depression as well as obsessive-compulsive disorder and phobias. (Chemical Entities of Biological Interest Ontology, CHEBI_47780)
Link: http://ctdbase.org/detail.go?type=chem&acc=D002997
